Organism: Caenorhabditis elegans
Source: Gene Ontology annotations
Aspect: biological process
Evidence codes: IBA biological aspect of ancestor

Genes annotated directly (1):
- pik-1 (Pelle-like serine/threonine-protein kinase pik-1): involved in, IBA

Further genes annotated to more specific terms (4):
ilcr-1, paqr-1, paqr-2, ilcr-2

GO term: cytokine-mediated signaling pathway
The series of molecular signals initiated by the binding of a cytokine to a receptor on the surface of a cell, and ending with the regulation of a downstream cellular process, e.g. transcription.
Identifier: GO:0019221
Synonyms: cytokine and chemokine mediated signaling pathway; cytokine mediated signalling pathway
Parent terms: is a cell surface receptor signaling pathway; part of cellular response to cytokine stimulus
Child terms with annotated genes: adiponectin-activated signaling pathway (2); interleukin-17-mediated signaling pathway (2)
